# occipito-temporal gyrus, right, inferior bank of gyrus

Organism: Homo sapiens
Source: Harmonizome dataset Allen Brain Atlas Adult Human Brain Tissue Gene Expression Profiles
Set type: tissue
Association: gene-tissue associations by differential expression of gene across tissues
Measurement: gene expression by microarray

High expression (205):
ST3GAL3, LOC131055, ZBTB4, SEPTIN8, SLC6A20, SKIDA1, TGM7, DMAC2, LOC729313, ATG9A, BRK1, ACAD8, MCOLN1, ATP5MC2, TUSC1, SLC29A1, ANKRD2, DAPK3, SPATA2, LMF1, NECAB3, PEBP1, KRTAP26-1, SCYL1, FAM24A,
SLC38A7, KRTAP10-7, XPNPEP2, DPH2, PPIAL4A, C3orf52, THBS3, ATG13, MSGN1, PPME1, IMP3, FTCD, PGAP3, ARG1, GAS2L1, PRNP, TMEM127, BCL7B, TRAPPC12, FETUB, ATAT1, MCRIP1, RBM15B, EXOC8, EXOSC5,
PGD, HNF4A, GPR137, FAHD2B, SNUPN, MTX1, PPIA, WWC2-AS2, PGPEP1L, TMEM8B, LINC00294, PPIAP31, SLC38A11, MCRS1, CTU2, PNMA6A, PCARE, EPHB4, RAB40C, BEAN1, SLC25A45, G6PD, TARS2, CDIP1, RAB4B,
UROD, RFPL3, IQGAP3, JAG2, IQCF3, RPUSD1, NLRP3, LY6D, KLHL26, LOC100287015, TRMT2B, MIF, NOS2, GRB2, LCN15, ATP5PF, TMEM268, CDK10, PROSER3, ABCF2, RAB11FIP5, TNFAIP1, LOC100288570, LOC728327, FSCN1,
SATB2-AS1, DNM1, ZMYND19, GET3, PPP1R15A, AMDHD2, AARS1, CSPG4P2Y, CYBC1, CCNYL1, PPP1R16B, MYOZ2, PTPA, DPM2, SLC25A5-AS1, RXRA, MFGE8, CHTF8, PSMG3, MRTO4, SLC25A48, DCTN1, AP1B1, TMEM244, USP17L8,
GBF1, SAMM50, SERF1A, YIPF3, MIR600HG, FHAD1, EIF4G1, FAM89B, GK, RFX8, CD177, TMEM121, UBL7, FES, CLPTM1, GRK2, PNLDC1, ANGPTL8, IGSF8, CRHR2, RNF123, B3GNT9, SH3GLB2, PPIAL4G, FLAD1,
UMODL1-AS1, TMEM198, HES6, DDX51, STK16, ATG16L2, TMEM169, ATP6V0C, NKPD1, UCN, CSNK2A2, PAPSS2, SMIM7, DSCR4, CLBA1, MCM4, BAP1, PGK1, APH1A, RTL6, ATP6V0D1, PIGQ, DBNL, IAH1, GSK3A,
SLC35H1, IMPA2, AP4M1, ZMAT5, ZMYND8, GTPBP6, ADAM32, GPN2, TBCD, TECPR1, SNCB, MET, NCBP2AS2, STAP2, FGF22, EXOC7, ITPA, PTTG3P, CACNG7, KLHL31, TMEM177, ZFAND2A, LOC389895, POP4, TMEM203,
CEP170B, HARBI1, GK3, BIN3, SNX17

Low expression (651):
ZNF33A, DCAF17, POGLUT3, SDE2, ADPRH, FCGR2B, NEDD1, DCAF12, MRPL42, DHX40, PCDHGB6, CFAP126, SYNPO2L, CBL, H2BC3, NAMPT, GORAB, KRT78, CCDC66, TEX13B, RBMS2, IL6ST, GRTP1, ZNF443, KCNJ13,
HOXD8, FAM163A, FYTTD1, HSPC081, ZNF383, TFDP2, TAAR8, LARGE2, RDH16, MARCHF7, CYSLTR2, ZNF157, ADAM7, PRXL2C, RETNLB, GAB3, DCAF5, ADGRF1, PCDHB19P, BAGE4, NXN, LOC100129434, PPP1R36, IL16, ZNF510,
NAA25, OR10P1, UBA6, SFMBT2, PM20D2, LPIN2, RSPH4A, SMARCE1, ZNF181, MCM9, C8orf88, FTMT, SPATA31J1, H3C10, SENP8, ZNF367, WDR49, H2AC17, FBN3, UBE2E1, CHIA, UGT2A1, H3C4, PAPOLA, QSER1,
LOC100130256, H2BC11, NAGA, ZNF155, GPX2, CGB5, ITIH1, UBXN7, CABP4, CD48, SMTNL1, CASQ2, SUGCT, SRSF10, MCCC2, CTTNBP2NL, LOC340085, GPX5, C3orf22, PIK3C2A, SNX29, MAML2, CHI3L2, FXR1, CPS1,
ZNF107, KIF20B, HEXA-AS1, LOC494141, MRC2, TNRC6A, BARHL2, SEL1L2, OCLM, RASL12, CLEC7A, PRKAA1, DNTTIP2, LOC644422, LOC100288560, FREY1, HDGF, PIK3C3, DENND2C, FAM181B, TCAIM, ZNF90, MOB1A, TASL, MUC2,
HTATSF1, ZBTB37, ADAM10, H2AC13, LOC100130938, ZNF137P, ACCSL, NMD3, AQP7P1, CPS1-IT1, SP140L, A2ML1, ASF1A, PRR15, CLDN7, RPL23AP53, ZNRF2, KCTD14, SPACA3, SCML2, H2AC20, ATF7IP, ZFP69, PLA2G10, IKZF5,
USP38, HEYL, HLCS, AK9, DTNA, H2BC6, ZNF224, TSPAN18, APLNR, TOP1, FABP4, PRM2, ZNF117, ZNF714, EPM2A, HORMAD1, LOC79160, PLEKHA8, POM121C, TNKS2, CD300LB, DND1, SEC23IP, INVS, FZD6,
TAAR5, IBA57, AGXT, LPP, SMAD5-AS1, COTL1, SLC12A4, H2AC21, CEBPZ, EIF5AL1, NIPBL, RFX7, ZNF484, TXNRD3, SWT1, CCL14, LOC284926, SOX1, STMP1, PCK1, SYNRG, ZNF740, HAND2, STYXL2, ZNF763,
C12orf75, KLF14, CARD8, OR8S1, TNFRSF10A, ZNF804A, CENPL, IRF2, ASXL2, UBXN2A, SBSPON, ZNF596, RECQL, H2AZ2, BAG2, H3C2, ZNF492, ZNF571, UGT2B28, ACKR2, C7, BTBD18, CLK1, IGSF5, MAP1LC3C,
NT5C2, TOR1AIP2, CECR2, MDFI, PBOV1, ZNF438, SPATA18, WDR5B, NANP, NIBAN2, NOX5, LILRB3, UPF2, HIPK3, SCARNA17, PCDHGA1, PCDHGB1, C5AR1, PATE3, AJUBA, DDR2, H2BC7, MMP9, H2BC17, RLIM,
CDC45, ZKSCAN3, LOC389607, ANGPTL7, ZNF812P, CYP11B1, KRABD4, SCAF4, TLR1, CLEC1A, IREB2, OS9, ZNF600, CNTRL, RNASE2CP, KRT4, IRF5, DYTN, DRC12, RPEL1, CHD1, YTHDF3, ZNF468, QNG1, ETV3,
UBASH3B, LOC100132977, CD1B, PAFAH1B2, CDKL4, TSLIG2, CD79A, TAF1A, LCE1E, THOC2, HDX, ZNF283, TOMM20L, XRN2, ESF1, PLEK, LMAN1L, OR14A16, FOXR1, FAM157A, MMP7, H2BC13, HDAC2, CIB3, LYPLAL1,
FRS2, H1-4, MS4A7, ANGPT1, IRAK2, ZNF808, C6orf15, IGHG2, STAT5A, OR10V1, FOXN4, CP, RNF217, LINC01278, LRRFIP2, RRN3P2, UNC13D, LINC00310, PRKD3, IL1R1, PYROXD1, STX17-AS1, RAVER2, HFM1, OR10A4,
ZHX2, METTL2A, PLCB3, URI1, SREK1, CSNK1A1P1, SUGT1, HSD11B2, SNX2, RUFY3, LPIN1, CHRNA5, P4HA1, TAL1, FOXB1, AFF4, TNFRSF10C, PLA2G4E, PCDH18, KIF27, FGF10, ZNF75A, PDCD1, SSR3, MDM2,
FAM3B, CD46, TBX6, UBR5, RPL13AP17, SLC30A6, DCTN4, IL6, PRPH, PYGO1, TAB2, SDC2, CSNK1A1, ZNF101, GOLGA8O, H2AC7, NCK1, ARHGEF35, APPL2, KMT2C, GPSM3, OR13C4, SLC6A9, ZFX, MEIS3P1,
CD69, BAGE, LOC100128843, CLIP4, EGLN1, KRTAP4-11, OGFRL1, GPX7, DMRT1, FUBP3, PLEKHG7, TM6SF2, ALG11, LRRC15, ZNF674, NBPF7P, PIGU, SPTSSA, TCL6, SCGB1D1, ZNF41, ANP32D, RASSF3, PLEKHG4B, ZNF69,
RAB39A, MIR4453HG, MICAL2, ANKRD44, SLC35G3, BMP2K, LOC730110, MFRP, OR2AT4, SLC25A2, MANEA, SPRTN, TMEM51, CIRBP-AS1, SPEM2, ASAH1, COL8A1, ZNF561, RNF212, TMEM87B, SLC67A2, CARD16, SGMS2, CROT, PCNP,
CYSLTR1, TCEA1, ALKBH1, PTPN22, PCDHGC4, CEACAM21, PLXNA3, NCR2, SERAC1, CFAP47, PGRMC2, MFSD8, KRT15, SLMAP, SNAPC3, ZNF274, GPR139, FOS, DNAH9, WASH7P, MYO3A, TOP1P1, MYLK3, BCL2L10, IFT81,
DNAJB11, RNPC3, CDNF, TLK2, TMPRSS2, HEBP2, MCL1, C6orf118, AAR2, ANKRD52, ACP4, SLC35F5, PRSS58, THSD7B, LOC646938, VASH2, JHY, CATSPERT, ARMH3, LINC01249, ZNF592, XIST, HCN4, SHH, DUS4L,
H2AC11, EOGT, C9orf43, FHL5, C8orf74, LOC401777, LAMC2, CALHM3, EPHX2, ARHGAP4, CSN1S1, OR5K3, HSD17B12, ZNF295-AS1, HCG4B, FLJ37201, H2BC21, ARB2A, ATP5F1EP2, CCNC, WWTR1, ARHGAP15, ZNF813, THBS1, ZNF85,
ZNF221, KCNJ4, ZNF613, SNAI2, GDF11, CD36, VIRMA, ARID4A, H2BC9, ZNF621, SCGB1A1, OTULINL, INHBA, DEFB123, RALGPS2, WDFY1, ZBTB25, ANO10, BCL6, TGFB1I1, SNX18, NAIF1, CCDC89, LRRC37A17P, OR1J4,
BACH1, RAB42, POLA1, GDAP2, RAP1B, MIA, TEX15, RNF180, CLEC12A, MORC4, DUT, SPANXN5, OSBP, TFPI, IGKV1D-8, PLP2, LRRC70, TBC1D8B, FLJ45513, NSL1, STC2, PWAR5, CNR2, ZNF708, PIAS2,
LOC100129917, KDM2A, SAMD11, ZNF285, HOXB3, OSBPL11, PPP4R1, LCOR, MAP3K2, GPC3, CCN4, C14orf93, SPC25, RBL2, AFG2A, CCDC17, B3GNT8, F11R, ZNF595, LINC01061, ITGB3, RNF20, GTF2IRD2P1, CLCC1, TOPORS,
BCL9, ATL3, WFIKKN2, IMPDH2, SULT1C4, ACADSB, TGIF2, METTL14, POLR3G, USP10, H2AC15, TGIF1, ACTL8, LIPT1, ZNF569, DNAI1, EFNA4, ZIC1, SNTB1, F7, FUT3, ALDH18A1, RAVER1, ST13P18, FOXN2,
KRTAP9-8, DCAF13, CASS4, LOC646870, KRABD5, ARHGAP5, DEFB121, CCNT2, GAFA1, AXDND1, PRRX1, SLC22A4, HMGB1P16, CRNKL1, CDC73, AHNAK, ERC1, NEDD4, LOC646517, DNAH12, OSMR, CD4, C9orf153, CFAP300, ZNF660,
TRIM65, FKTN, HTR6, MED14, EPS8, DST, AFDN, ODAPH, NME3, TLR3, MACF1, ACOX1, ONECUT2, WDPCP, VAT1L, RELL1, LOC100132249, MMAA, FMO5, H3C7, C1orf210, METTL15, LRP6, MT1F, LYSET,
MSR1
